Organism: Homo sapiens
Source: ChEA3 tissue library, lung
Content: genes co-expressed with the factor in samples of this tissue

Co-expressed genes (300):
AMMECR1L, C1orf94, AP000357.4, RPS4XP3, PAPOLB, UBE2M, ATG4A, RP11-435I10.4, GLIS1, RP11-133K1.1, ALG3, TMEM233, ZC3H8, ZNF605, RP11-112J1.1, PLD4, MPPE1, FUT2BP, RP11-34P1.1, CNOT6, CALCB, COX15, USP3, GOLGA8G, CABLES2,
TAF1, RP11-74C1.2, PLA2G5, TTC8, YY2, SMARCD3, GPAT3, HMGB1P8, BORCS7, ADAM29, PRKAG2, CLGN, POLD4, ANKFN1, ZNF701, RPL15P2, COX6A1P2, TARM1, ACOT7, C1orf159, CFAP74, MBD3, RP11-111H13.1, RPS3AP44, RP11-819M15.2,
SESN2, RP11-889L3.1, PAQR7, RIMKLA, GOT1, GOSR2, WBP4, EOLA2, INO80B, EIF1AXP1, TSEN15, SPRTN, DND1, PLA2G10, PALB2, C22orf39, SAP130, PPHLN1, FBXL8, SLC18B1, CYP3A43, SMUG1, SFPQ, POLR3E, CTD-2528L19.3,
WFDC8, SPOP, RASD2, RP11-864N7.2, ZNF503, SLC35E4, LUC7L, SRR, PDE4C, TCEAL4, FAH, MRTO4, HAP1, ZFYVE19, ZRANB1, NTPCR, RPL10AP6, RP11-15G8.1, INTS3, CSRP3, MND1, UROD, VTI1A, BNIP3P37, TCP1,
KCTD19, RUNDC1, ATG10, KCNJ10, RPL12P38, RAB22A, FASTKD5, AURKA, AGMO, CCDC9B, KLHDC2, PFAS, CTD-2521M24.4, KCNJ12, A1CF, CSAD, NIP7, GEMIN8, ATP6V0D1, RP11-286N22.8, ZNF619, RPS27A, GTF2IP11, EIF1AX, NMT2,
AC090498.1, SFR1, SGO2, RTN4, MRPS25, ALKBH3, SAT2, GAL3ST4, DDTL, AC012454.4, SKA1, ZBED3, STK16, ABHD17B, RPL23AP87, ERMN, RP11-153I24.5, PGAM1, MRPL47, RNF181, RAB1B, RP11-561B11.2, GTF2H2B, TRAPPC2L, PHLDB3,
ANKS6, RP13-130D24.1, YY1AP1, CABP4, RUMY2, LYRM4, LPP, RPUSD3, RAB21, RUSC1, MIS18A, TPRN, LINC03042, CNPY2, AGGF1, AVEN, SREK1, GPAM, FSAF1, LRRC47, LIPT1, ISG20L2, ADO, KIF4A, RP11-49K24.6,
USP6, SMAD9, CFAP97D1, FABP7, MED7, MVB12A, GPR82, CIMIP2A, KCTD21, SIM1, DNAH10OS, RP11-297L17.6, SAP30, MIS18BP1, CBX5, CABP7, SUDS3, CCNB3P1, BAG5, RBPJ, FBXO24, UBL5, KRT42P, DRG2, PIN4,
NUCB2, CCNF, SUN3, RNF39, GBE1, DNAAF4, MYCBPAP, COX7C, HDDC3, BICD2, SLC48A1, PIGB, GREB1, RP11-722G7.1, GABARAP, MSI1, RUNDC3A, SPECC1L, CBR4, COPZ1, MOSMO, PHLDA3, TERB1, IDNK, IPO5P1,
XIAP, FRMPD1, UQCRHL, METRN, RP11-252A24.2, PPP2R3B, ITSN1, LIMCH1, SLC30A3, POU6F1, TRMT10B, MIXL1, DNAJC15, PFN1P2, LBR, ANKRD42, SPG21, SAMD1, SDHAP1, RMP64, IDH3B, COX5A, CTSV, YIPF3, PYROXD1,
SLC13A5, RUMY1, TMEM273, DNAJC7, LMNB1, JADE1, SLAIN2, NOP14, RRP8, MRPL20, CACYBP, ZNF69, TMEM145, ZBED11, KIF3B, FNBP1, RP11-12A20.7, MAP3K12, CEP41, CD2AP, KBTBD12, FYTTD1, CIAO3, LRRC28, CLCN3,
AC016739.2, C9orf40, PEAK3, TTC22, CEP63, MT1F, RHOXF2B, RPL32P3, PHYHD1, BTBD2, CREB3L1, ANKRD19P, MCM5, UBXN11, ZNF20, TAF5L, AC091493.1, STOML1, NUCKS1, SIN3A, RIOK3, PTN, LAMTOR2, THAP5, BRCC3

Transcription factor: ZNF536 (zinc finger protein 536)
